Organism: Homo sapiens
Source: Enrichr library Rummagene kinases
Set type: gene sets mined from supplementary tables of open-access papers
Resource: https://rummagene.com/

Genes (103):
ABRAXAS1 ACACA AFF1 ANKRD27 ARHGAP29 ATIC ATRX BCL2A1 BCL2L1 BNC2 C1QA CARD11 CCT5 CDH1 CEBPA CHD1 CIITA CNTN5 CREB3L1 CSNK1A1 CUL3 CYP1A1 DEK DNMT1 ECT2L
ELL EMSY EP300 EPOR ERBB4 EWSR1 FASLG FCGR2A FGF4 FLT4 FOXA2 G3BP2 GMPS GNAS GSTM1 GSTM5 H2BC5 HEY1 HOXA13 HSPD1 IDH2 IKZF1 INPP4A JAK3 KAT6A
KLHL6 LPP MAD1L1 MAP2K2 MECOM MET MMP2 MSH2 MTRR NAV3 NCOR1 NEB NR1I2 NSD1 NUP98 OR6F1 PASK PDCD11 PDGFRB PIK3R3 PLXNA1 POLD1 PPP6C PRRX1 PTPN2
RAC1 RAD51 RELN RHOA ROCK1 RYR2 SDHB SETDB1 SIN3A SMAD3 SMARCB1 SOX17 SRSF7 SYK SYNCRIP TCERG1 TFDP2 TLL2 TP53 TPR TSHZ3 U2AF1 VEZF1 WSCD2 ZC3H11A
ZC3H11B ZFHX3 ZNF804B

Gene list: PMC8296534-12885 2021 8309 MOESM1 ESM.docx-0-ALK ALK
Study: PMC8296534
